PMC6872649-41419 2019 2120 MOESM7 ESM.xlsx-sensitive Table Up 100-Gene Name
Homo sapiens, Enrichr library Rummagene signatures

Study: PMC6872649
Set type: gene sets mined from supplementary tables of open-access papers
Resource: https://rummagene.com/

Labelled up (98):
- AFAP1 (actin filament associated protein 1)
- AR (androgen receptor)
- ARHGAP35 (Rho GTPase activating protein 35)
- ARID5A (AT-rich interaction domain 5A)
- BCL2L11 (BCL2 like 11)
- BCL2L12 (BCL2 like 12)
- BMPR2 (bone morphogenetic protein receptor type 2)
- BRD2 (bromodomain containing 2)
- BTG1 (BTG anti-proliferation factor 1)
- CARHSP1 (calcium regulated heat stable protein 1)
- CBX4 (chromobox 4)
- CCDC126 (coiled-coil domain containing 126)
- CNNM4 (cyclin and CBS domain divalent metal cation transport mediator 4)
- CPSF6 (cleavage and polyadenylation specific factor 6)
- CSRNP2 (cysteine and serine rich nuclear protein 2)
- DEPDC7 (DEP domain containing 7)
- DESI2 (desumoylating isopeptidase 2)
- DNAJC3 (DnaJ heat shock protein family (Hsp40) member C3)
- DYRK3 (dual specificity tyrosine phosphorylation regulated kinase 3)
- EFHD1 (EF-hand domain family member D1)
- EFNA3 (ephrin A3)
- EFNB1 (ephrin B1)
- ELL2 (elongation factor for RNA polymerase II 2)
- EPB41L5 (erythrocyte membrane protein band 4.1 like 5)
- EPHA4 (EPH receptor A4)
- EXT1 (exostosin glycosyltransferase 1)
- FAM53C (family with sequence similarity 53 member C)
- GADD45B (growth arrest and DNA damage inducible beta)
- GALNT10 (polypeptide N-acetylgalactosaminyltransferase 10)
- GCH1 (GTP cyclohydrolase 1)
- GDE1 (glycerophosphodiester phosphodiesterase 1)
- GFPT2 (glutamine--fructose-6-phosphate transaminase 2)
- GLCCI1 (glucocorticoid induced 1)
- GNA12 (G protein subunit alpha 12)
- GNB1L (G protein subunit beta 1 like)
- H2BC13 (H2B clustered histone 13)
- H3-3A (H3.3 histone A)
- H3-5 (H3.5 histone)
- HABP4 (hyaluronan binding protein 4)
- HEXIM1 (HEXIM P-TEFb complex subunit 1)
- JAK1 (Janus kinase 1)
- JPT1 (Jupiter microtubule associated homolog 1)
- KBTBD8 (kelch repeat and BTB domain containing 8)
- KLHL7 (kelch like family member 7)
- LACTB (lactamase beta)
- MEPCE (methylphosphate capping enzyme)
- MIA3 (MIA SH3 domain ER export factor 3)
- MKNK2 (MAPK interacting serine/threonine kinase 2)
- MYO1E (myosin IE)
- NANS (N-acetylneuraminate synthase)
- NEDD9 (neural precursor cell expressed, developmentally down-regulated 9)
- NFKBIZ (NFKB inhibitor zeta)
- NOA1 (nitric oxide associated 1)
- NXN (nucleoredoxin)
- OAT (ornithine aminotransferase)
- ODC1 (ornithine decarboxylase 1)
- ORC6 (origin recognition complex subunit 6)
- PAK2 (p21 (RAC1) activated kinase 2)
- PIAS1 (protein inhibitor of activated STAT 1)
- PNPLA2 (patatin like domain 2, triacylglycerol lipase)
- PPA1 (inorganic pyrophosphatase 1)
- PPM1L (protein phosphatase, Mg2+/Mn2+ dependent 1L)
- PPP1R12A (protein phosphatase 1 regulatory subunit 12A)
- RABIF (RAB interacting factor)
- RASL11A (RAS like family 11 member A)
- RHPN2 (rhophilin Rho GTPase binding protein 2)
- RHPN2P1 (rhophilin Rho GTPase binding protein 2 pseudogene 1)
- ROBO1 (roundabout guidance receptor 1)
- SERTAD1 (SERTA domain containing 1)
- SIRT1 (sirtuin 1)
- SLC16A1 (solute carrier family 16 member 1)
- SLC25A30 (solute carrier family 25 member 30)
- SLC25A4 (solute carrier family 25 member 4)
- SLC6A8 (solute carrier family 6 member 8)
- SLC7A2 (solute carrier family 7 member 2)
- SNX25 (sorting nexin 25)
- SNX30 (sorting nexin family member 30)
- SPTAN1 (spectrin alpha, non-erythrocytic 1)
- SPTSSA (serine palmitoyltransferase small subunit A)
- SRSF6 (serine and arginine rich splicing factor 6)
- STIP1 (stress induced phosphoprotein 1)
- STK17B (serine/threonine kinase 17b)
- STRIP2 (striatin interacting protein 2)
- STX5 (syntaxin 5)
- TAF3 (TATA-box binding protein associated factor 3)
- TARS3 (threonyl-tRNA synthetase 3)
- TAX1BP3 (Tax1 binding protein 3)
- TBC1D8 (TBC1 domain family member 8)
- TIPARP (TCDD inducible poly(ADP-ribose) polymerase)
- TMEM47 (transmembrane protein 47)
- TRA2A (transformer 2 alpha homolog)
- TWSG1 (twisted gastrulation BMP signaling modulator 1)
- USP47 (ubiquitin specific peptidase 47)
- WASHC4 (WASH complex subunit 4)
- WASL (WASP like actin nucleation promoting factor)
- WDCP (WD repeat and coiled coil containing)
- XPA (XPA, DNA damage recognition and repair factor)
- ZMYM5 (zinc finger MYM-type containing 5)
